# hsa-miR-3133

Organism: Homo sapiens
Source: Harmonizome dataset TargetScan Predicted Conserved microRNA Targets
Set type: microRNA
Association: target gene-microRNA associations predicted using conserved miRNA seed sequences
Measurement: association by computational motif search

Genes (679):
PARM1, UGCG, MAP4K3, INSYN2A, SMARCA5, SAXO2, ZNF503, TFAP2B, MICAL2, PDP2, FAM220A, RPRD1A, DHX32, MORF4L2, API5, TRPA1, PHACTR3, BMPR2, DENND5B, HIVEP2, SIM1, RFC5, HIF1A, FZD10, CEPT1,
TRIM9, TBCCD1, AKAP11, CSRNP2, GOLT1B, FOXK1, TRIM59, TMEM183BP, GTF3C1, SUMO1, SRSF10, BNIP5, FHDC1, ARF6, PPM1K, GJA1, PKIA, SPTSSA, ABRAXAS2, JUNB, C1orf185, KRR1, ZNF451, RGPD4, PAG1,
BCL11A, DAXX, KLLN, DMAC1, RGPD8, GCC2, TMOD1, TMEM183A, LAMA4, STX18, RCOR3, PFKM, ARK2N, LACTB, DMD, UNC45B, GAS1, CMTR2, SYNGAP1, SATB2, SETBP1, CCND2, YWHAE, RUNX1T1, LRRC49,
FXR1, ACTR3, EDEM1, MGAT4A, AKAP5, TENM3, RNF2, FAM181A, MTCH2, SLC6A14, OTULIN, CADM1, ATP5PF, C1D, TCHH, TLK2, ATP6V1G2, PUM1, ZNF662, ZBTB41, FBXO9, SERINC3, XPO1, ATAD1, NR2C2,
KCNQ5, TNKS2, C8A, TMTC1, TRIM2, CHAC2, HIPK3, SIAE, PTER, MLLT6, RSRC2, TSC22D3, CPLX2, GTF2I, PAK2, ELAVL1, MATR3, SLC35F5, CUL4A, VMA21, EXT1, BAG2, CDV3, VCPKMT, HPCA,
ITPRIPL2, FAT3, CUL3, RBFOX2, CPNE5, VCPIP1, PKD2, PDHB, COPRS, PDCL, HELZ, HEXIM1, FAM241A, VAPA, CEBPG, EIF1AX, ARMC8, RIPOR2, AQP11, ZNF644, ZBTB21, PRKD3, STK4, MORC4, RPL14,
DDX20, NECAP1, DZANK1, SMOC1, LBH, ELAVL4, SIRT1, GOLPH3L, HECW2, KAT6A, ATXN7L1, KCNJ13, UPF1, PNOC, ZFHX2, KPNA3, EIF4E3, ZBTB33, MAGEL2, SYT10, RNF11, USP22, SRL, SRSF7, RGMB,
GABBR2, NPAS3, TFCP2L1, PLEKHG5, PCDH10, TSPYL5, TMEM260, HOXC13, IGF2BP1, TGFBR1, HOXC4, LANCL2, CPEB2, NAGA, CASK, DUSP7, OSBPL6, GGNBP2, LUC7L3, DLGAP2, TAF4, PHF6, GPHN, MSRB3, ARHGAP31,
FNBP1L, KDR, SMAD2, SKAP2, FLI1, TBC1D13, ZNRF1, SAMD4A, BMPR1B, ZFHX4, MDGA2, FCHSD1, BAGE4, BAGE5, RBM26, APBA1, GPC1, TULP4, SLC5A3, ARB2A, TNIP3, FAM229A, RIOX2, CNBP, PTPRD,
ARID2, ARSB, PPP2R2A, SLC12A5, WTIP, SEC22A, PCDH17, PHF21A, HMGA2, CDC42EP4, PRKAA2, SPRYD3, XIAP, CDR2L, CAP1, NHSL3, EIF2D, GRM5, AHNAK, KMT5B, MIA3, DOK1, TRAF7, SLC22A23, BCORL1,
TIGD7, SLC16A9, DDX43, ADAMTS6, ADGRG2, RTRAF, DHX15, JMY, VPS13C, RBM38, ATXN7L3B, TMF1, UBR2, AEBP2, NOG, JADE2, MAFG, MSR1, GKN1, CHRM1, CNTNAP2, CDC42SE2, PFKFB2, PSMD7, BAG5,
RERE, CPEB3, TMEM245, CELF4, TPR, MBNL2, ADCY2, GABRA4, AP1S3, IGSF11, PABPC3, RBBP5, WNT4, SNX30, BAHD1, MCFD2, NRP1, VPS13A, C2CD5, VANGL1, HSD17B6, ZNF831, TMEM201, LATS2, FAM193B,
FAM120A, OTUD5, SIX4, SPRY3, TTPA, FZD7, PCMTD1, ABR, PSMB2, ST8SIA4, MAP3K2, PEG10, CBL, MAPRE3, MIP, TRIM39, RPS6KA6, SRGAP2, SLC39A10, CHTF8, CRAMP1, XRRA1, TRPC1, ANKRD17, IGF1,
AKAP19, TRAPPC8, CDK2, C2orf15, CHIC1, UGGT1, CCDC14, RIMS2, PKNOX1, CD93, LHX2, ADAMTS15, GARRE1, CHD2, DYNLRB1, NMNAT2, ZNF608, HECTD4, TTC13, PHC3, DEK, BSDC1, C3orf62, ZNF710, EPC2,
SLC1A2, ATP2C1, PABPC1, AMER1, UBAC1, TMEM184C, FOXA1, RNF216, ZFYVE26, FBXO45, MBNL1, PLXND1, KANSL1, CLK4, UBE2B, SEC62, JAG2, GDNF, ATP1A2, ARCN1, RBM47, RORC, LIN52, SNX13, IPO5,
GTF2A2, BRWD1, HOOK3, PCSK1, KPNA6, MAFB, SORT1, VTI1A, RANBP2, INSC, GFPT1, FNDC3B, FAM169A, NFIB, RGS22, SMARCD2, CREBBP, KCTD15, G2E3, TPD52, PRDX6, MTF1, CHL1, POF1B, STX17,
MOB3B, PDGFA, CNNM1, UBAP2L, SLC2A3, RAB11B, FBXO11, HNRNPC, DDX42, SENP6, PDE12, ZNF572, NECAB1, ZFP36L2, PPARGC1A, PEG3, ZDHHC23, TLX3, FGF7, LMNB2, WWP2, MAP2K4, C5orf63, PBX1, CYLD,
ATP6V1C2, FOXD1, TRIM66, LRRC10B, JPH3, SCAI, RAB21, DCC, HNRNPU, PARD3B, DUSP13B, AGAP1, SRF, KIF3A, VPS37A, PCDH19, LIN7A, TEAD1, SYNGR3, JCAD, CAMTA1, PIGM, IGF1R, YY1, ERBB4,
MICAL3, C18orf63, TOB2, HMGN5, CGNL1, NWD2, ZBTB20, DKK1, LPIN2, SATB1, OSBPL3, TMBIM6, BPNT2, SUZ12, PHF24, EFEMP1, ACSL3, DTD2, PACRG, S100PBP, NLGN3, ARX, BTBD3, SYNCRIP, DUSP16,
STK35, TPRG1L, DLC1, HNRNPA3, MCTP2, AAMP, HLF, GFRAL, CHRDL1, RORA, TCF7L2, FGFR3, AKAP6, TENT5C, SYT11, PRPF40A, RAB2A, DDX46, CGN, MTPAP, SYAP1, CBX3, TBC1D12, GPR137C, GRPR,
IL6ST, RPGRIP1L, EIF5A2, ZEB1, UBE2R2, CTNND2, RPS6KA3, ABHD12, WNT5A, MCF2L, NEGR1, GOPC, RBM4, DNAJB9, AP4E1, OSBPL8, ZNF621, FAM20B, C2orf69, ELK1, GRIA2, FOXK2, SH3BGRL2, ZNF449, ZNF655,
KMT5A, STAMBP, LRP6, CAMK2B, KAZN, AKAP12, KLHL3, CTDSP2, TMEM123, DCX, PTPN20, GPR180, RLIM, LIN54, UBL3, SIRT5, SIPA1L3, ZFAND3, PDE3B, RHOQ, GPCPD1, FUT8, TENM1, GPD1, KATNAL1,
HNRNPUL2, ATG2B, GOSR1, POU2F2, WSCD2, CTNS, HNRNPA2B1, SIKE1, THRB, CUL5, ZEB2, APAF1, TMEM184A, FAM204A, TRDN, MDGA1, CUX1, ZNF275, REPS2, NFAT5, PRP4K, STK38L, ZCCHC24, SNRNP48, UBE2W,
N4BP1, DLG1, ARL8A, MARCHF1, SLC24A2, GPC6, ELMOD2, STK17B, MON2, SPOPL, ENAH, ADIPOQ, NIPBL, CNOT6L, ZNF805, RNF8, URB1, CTDSPL, UBN2, SHISA9, AKT3, ADCY5, ESR1, SLITRK4, DNAJC27,
MCUR1, CELF3, QKI, MEX3A, ACVR2B, NFASC, UBE2K, FRAS1, TMEM231, ANKRD28, MACC1, AGPAT5, ADAT2, HOXA3, LAMP2, FOXN3, ATP9A, LHFPL2, ATG7, DICER1, ZBTB43, MIB1, SESTD1, LPGAT1, CA5B,
CSRNP3, TRIM67, HUNK, ABHD13, PPP1CB, ANKRD12, PPM1E, FUT9, INO80D, ATP2B4, ZIC4, SHANK2, LINC02898, AK3, LIN7C, ANKRD50, EFNA5, GPR85, BCAT1, MAPK1IP1L, SAMD12, CCNT2, BSN, LIN28A, RIC8B,
KCMF1, TMEM242, ZNF148, BCL11B, MFAP3, YAF2, TENT4B, NLN, SERTAD2, WASF2, PREPL, BRWD3, ONECUT2, UTP25, RC3H1, ANTXR2, TSPYL1, TNRC6B, DTX4, MTDH, APBB2, PSD3, PLEKHM3, SAP30L, DCLK1,
PHIP, ZFTA, FZD3, GJA3

Link: http://www.targetscan.org/cgi-bin/targetscan/vert_70/targetscan.cgi?mirg=hsa-miR-3133
